Gene list: klrg1
Species: Homo sapiens
Database: Harmonizome dataset GeneRIF Biological Term Annotations
Description: killer cell lectin-like receptor subfamily G, member 1. Natural killer (NK) cells are lymphocytes that can mediate lysis of certain tumor cells and virus-infected cells without previous activation. They can also regulate specific humoral and cell-mediated immunity. The protein encoded by this gene belongs to the killer cell lectin-like receptor (KLR) family, which is a group of transmembrane proteins preferentially expressed in NK cells. Studies in mice suggested that the expression of this gene may be regulated by MHC class I molecules. Alternatively spliced transcript variants have been reported, but their full-length natures have not yet been determined. [provided by RefSeq, Jul 2008] (NCBI Entrez Gene Database, 10219)
Set type: biological term
Association: gene-biological term associations from literature-supported statements describing functions of genes
Measurement: association by literature curation

Genes (6):
B3GAT1, CDH1, IL7R, KIR2DL1, KLRG1, TFRC
